Transcription factor: CPEB1 (cytoplasmic polyadenylation element binding protein 1)
Species: Homo sapiens
Database: ChEA3 tissue library, prostate
Content: genes co-expressed with the factor in samples of this tissue

Co-expressed genes (300):
KRT18P57 GPR83 RP11-275F13.3 PRDM14 RP4-591B8.2 HSD3BP5 RP4-631H13.6 CPLX4 NANOGP1 IARS2P1 RPL7P8 DNAI3 RP1-134O19.3 RP4-730K3.3 CLCN3P1 RP4-665N4.4 RP11-426L16.10 RP4-803A2.2 PAX4 PGAM1P11 CD300LD RP11-132G19.3 RP11-201O14.1 NPAP1P2 HSD3B2
RP11-163G10.2 RP4-654C18.1 RP11-5P18.1 L1TD1 NDE1P2 RPS15AP6 RP4-713B5.2 SLC2A3P2 RP1-39G22.4 RP5-994D16.12 RP11-184I16.3 BSND AJAP1 SNTG1 CIMIP5 RP11-44F14.1 DYNLT5 CELA2B RP11-201O14.2 GAPDHP33 OTUD6A RP11-293K19.1 ACTG1P20 UBE2V2P3 CYP21A1P
MPL RP11-460G11.2 NAP1L4P1 RP11-446E24.4 RP11-4K3__A.3 RP3-476K8.4 TMPRSS11B A3GALT2 DDX11L1 DLGAP3 AKNAD1 MT1XP1 CAGE1 CELA2A FADS6 METTL21EP RP11-96L14.7 SLC2A14 FAM178B HSPE1P27 UNC45B ACP7 EIF2S2P5 NBPF4 MSH4
ZBP1 PRDX3P2 BTBD6P1 LYL1 AC004076.7 DNAAF6 RP5-1065J22.4 RP5-882O7.1 HNRNPA1P68 GTF2IRD2P1 RP11-475E11.9 UBE2V2P4 INSL3 FPGT-TNNI3K TAS1R1 RP11-487E1.2 DOCK8-AS1 AL365202.1 CIMAP2 GEMIN8P4 IRGM DGCR5 RP4-641G12.3 LRRC10 RP11-335E14.1
VDAC2P3 OR6K1P HSPE1P10 RP5-1155K23.4 AL445183.1 TTBK1 RPL23AP17 RP11-496H15.2 ELAVL4 RP11-680E19.1 NOC2LP2 RP11-460I13.6 ZNF736P9Y TMA16P2 TSEN15P2 MYBPC3 RP11-182I10.1 RPEP3 CD3G GAPDHP72 RP4-657E11.10 RP11-345P4.6 AMY1A ANKRD55 CARM1LP
DCDC2B PNPLA1 AMY1B B3GALT1 RP1-125I3.4 TEX35 NPPA RP5-1115A15.2 PRSS40A RP11-182I10.2 HSD3B1 RP5-994D16.11 APOC1P1 RPL21P135 HMGB3P9 MASP2 MYPN RASGRP4 AC010886.2 RP11-384B12.2 PPP1R8P1 CDCP2 AC008914.1 HTR6 FNDC7
TM4SF20 SLIRP-OT1 SLC5A9 ANGPTL7 IGFL2 IGHVII-28-2 PGAM1P5 BMP8A RP4-633I8.3 GSDMA C10orf143 HTR3B RP11-231P20.5 SEPTIN14 RP5-859M6.1 RPS26P6 TTC34 SYT6 FAM181B ARMH1 SHISAL2A HSD3BP4 RP11-2I17.1 CHD5 RPS26P15
BHMT TSSK3 RP11-767N6.2 SLC30A2 TERB2 EFCAB5 RIPPLY3 PPIEL RP4-740C4.5 CD101 LLNLF-173C4.1 SLC52A1 CHRM5 IGSF5 ELOCP19 SPATA1 RP11-490K7.4 RPL5P4 CD209 ZSWIM5 MKNK1 WASH4P GJD4 ZFP69 SLC25A34
RP11-177B4.1 TNIP3 KCNA7 TAL1 ACTG1P9 GIPC2 PANO1 MYOM3 SLC9B1 TMEM221 TLCD4-RWDD3 FAM76A RP11-730A19.5 MAP3K15 PKD2L2 MDS2 IFNLR1 HEATR4 BNIP3P37 DNAI4 CORT SYPL2 TIE1 RSPO1 C1QTNF12
OXCT2P1 S1PR1 TPRXL AGMAT FAM110D RP11-386I23.1 LURAP1 SIAH3 CYSLTR2 UTS2 COL24A1 ZBTB48 CCDC17 ALX3 UBE3D WNT4 ART4 TMEM213 SMIM1 RP11-430L17.1 FCRL1 C12orf60 FTH1P22 FSHR EIF5AP2
TFAP2E PAFAH2 CCDC163 APOF SCNN1D CALR4P GJA4 RP11-465B22.3 PHTF1 RPH3A CROCCP2 OPRM1 SLC45A1 RPL23AP85 VWA5B1 BCORP1 SCN9A SLC66A1 IZUMO1 CTD-3105H18.18 LIN28A XKR8 GABRD CCDC162P C1orf87
RP11-454F8.2 ADORA3 KCNA3 RP1-224A6.8 AL357140.1 RP11-310N16.1 FBXO48 AARD RP11-386I14.2 ZIM3 PTPN22 RP11-157D18.2 RBP7 TEX38 KCNA2 AC000367.1 HMGN2P15 FAM229A RP11-175P13.3 TMEM61 RP4-533D7.3 OXCT2 SCN1A TMEM78 CCNB1IP1P1
